Organism: Homo sapiens
Source: DISEASES (Jensen lab), knowledge channel; confidence from 1 to 5

Genes annotated directly: confidence 4, UniProtKB-KW (9):
- RHO (rhodopsin)
- SAG (S-antigen visual arrestin)
- CACNA1F (calcium voltage-gated channel subunit alpha1 F)
- GNB3 (G protein subunit beta 3)
- GUCY2D (guanylate cyclase 2D, retinal)
- GRK1 (G protein-coupled receptor kinase 1)
- GNAT1 (G protein subunit alpha transducin 1)
- NYX (nyctalopin)
- PDE6B (phosphodiesterase 6B)

Genes annotated directly: confidence 5, MedlinePlus (22):
- LRPAP1 (LDL receptor related protein associated protein 1)
- MFRP (membrane frizzled-related protein)
- PDE6C (phosphodiesterase 6C)
- FRMD7 (FERM domain containing 7)
- PRIMPOL (primase and DNA directed polymerase)
- OPN1LW (opsin 1, long wave sensitive)
- PRSS56 (serine protease 56)
- SLC39A5 (solute carrier family 39 member 5)
- CHN1 (chimerin 1)
- OPN1SW (opsin 1, short wave sensitive)
- ARR3 (arrestin 3)
- ATF6 (activating transcription factor 6)
- CABP4 (calcium binding protein 4)
- PDE6H (phosphodiesterase 6H)
- ZNF644 (zinc finger protein 644)
- SCO2 (synthesis of cytochrome C oxidase 2)
- GNAT2 (G protein subunit alpha transducin 2)
- CNGB3 (cyclic nucleotide gated channel subunit beta 3)
- P4HA2 (prolyl 4-hydroxylase subunit alpha 2)
- CNGA3 (cyclic nucleotide gated channel subunit alpha 3)
- OPN1MW (opsin 1, medium wave sensitive)
- MAFB (MAF bZIP transcription factor B)

Genes annotated directly: confidence 5, MedlinePlus | confidence 4, UniProtKB-KW (5):
GPR179, SLC24A1, LRIT3, TRPM1, GRM6

Term: ICD10:H5
